SFPQ (splicing factor proline and glutamine rich) (part 3 of 3)
Homo sapiens, TFLink, small- and large-scale evidence

Targets, continued:
PHF19, LRTM2, H2AC7, ETFDH, GTPBP8, STOM, SKA2, TSPAN3, TIMM17A, GTF2IRD1, DNMBP, TMCC1, EEIG1, MAD2L1BP, TENM2, CISH, BLTP3A, PGC, H2BC14, DLAT, INSIG2, PABPC5, DOCK8, CASP2, INPP1,
COPS3, CD19, HDAC2, ARID4A, PGLS, GUSB, TMED7, ORC3, COX16, ZFAND1, USP45, DND1, LEPR, JSRP1, HM13, ADORA2A, CCDC150, TSC1, METTL2A, ANAPC7, KIAA1671, PPP1R42, DENND11, CREBL2, NEK11,
LINGO1, CCDC80, OGFOD1, DECR1, ESRRA, RAD9A, ZEB2, SRPRA, BACH2, HBD, VXN, PDP1, CALCOCO2, ANXA11, TMEM25, MRI1, NAV2, PCDHGB5, AP3S1, WFDC3, CST5, NMT1, RAB1A, HES4, HAUS6,
SEC16A, APP, DNAAF4, B4GAT1, SLF1, CDH4, ZNF578, MCF2, C16orf95, PRKCQ, AKNAD1, KIAA1586, MCC, SLC67A2, AKT3, RPL26, PCMT1, TMEM9, GINS1, DYNC1H1, CCDC47, HMOX2, FGFR1, ARHGEF6, APOH,
ZFAND5, NOL4, DIAPH1, PTPRN, CPNE8, CNDP2, RPS4X, GATA1, ADD1, FAM9A, MAIP1, MISFA, PSMD2, FAH, GNAQ, USP53, POLR2C, AGXT2, TRERF1, STX1A, PLEKHG6, YJU2B, ZNF846, SPATA20, LINC02914,
SYNJ1, MOB1A, GIMAP5, AUTS2, PJVK, CNOT12, CACNA1B, SOS2, SEC31A, LIAT1, SERGEF, MRPL35, ANKFY1, VPS8, ZNF610, TASOR2, ZNF217, RC3H2, VPS9D1, CDC50A, CITED2, ART3, UBE2J2, UVSSA, GHR,
THG1L, SELENOT, UBE2E1, DCAF16, TRMT2B, ELP2, FNBP4, DNAJC8, SEPTIN8, MATR3, IFT25, DCSTAMP, ARHGAP20, IGF1, RPS19, TMBIM1, ZNF185, TMEM219, MTLN, C1QTNF9, FAM107B, DSTN, PTPRE, PLAGL2, SARDH,
COL6A3, SLC25A11, BFSP1, DROSHA, OR13C2, ARID1B, PLEKHG4B, POLI, LIMA1, ADH5, B3GAT1, C2orf78, CYTH2, ZNF233, LYRM2, SAMD4A, ASTN2, NHERF2, RAP1GAP, PRTG, POLR3D, TRBV3-1, PRRC1, TTC19, MYO7A,
RSRC1, MRPS22, BFSP2, PDHA2, CNTNAP4, DNAH5, DPF3, GGA2, AARD, SP100, ZNF280D, FAM186B, SLC35F3, SERP1, OXA1L, C2CD2L, PXDNL, TXLNA, ZNF331, GATAD2A, CCDC77, DNAH3, MRPL53, P2RX4, LMNA,
ANTXR1, TBX4, FBXO34, ZNF790, KLF13, TRDC, ZNF358, RPS2, PAH, UBXN7, PPP2R2A, CNTN1, TOMM7, GTF2I, CD37, TUFM, TRAJ30, ELL, SEPTIN5, FOXO4, DNAH8, EHF, RPL14, EFTUD2, DCLRE1B,
TRIM24, DNAI3, FITM2, CENPC, DENND4B, EPCAM, KIF18A, SNX2, MRPL17, SEC23IP, TOB1, REM2, CD80, HYOU1, ALG13, CEMIP2, GZMK, DUSP4, NCR2, UNCX, STIM1, MYRFL, HTT, CELF2, SPRR2D,
INHBC, VPS4A, STAMBP, UQCRH, PTTG1IP, CNTROB, IL25, ZNF638, MRPL21, ALG11, RNF6, HNRNPH2, TRAK2, PTCD3, CTSH, TEX9, SHB, SMIM12, KCTD18, SUMF2, SS18L2, CD81, PA2G4, PTMS, STARD13,
GCGR, CDHR2, ZNF362, KIAA1549, PRDM6, FOXA3, MED10, CIMAP3, MYO1F, MSANTD2, TRBJ2-6, IRF3, ZNF799, SUGCT, RAB19, MAP7D1, RNF19B, ORC2, ABTB2, IHH, CDK20, SQSTM1, GNPNAT1, AK5, NUFIP2,
NUCB1, SMG1, COX15, NOXA1, VPS41, NEXN, SSPOP, GJA1, MCAM, SRP68, GK5, PIR, ATP6V1C1, MALL, ING3, PPP3CC, TAF12, TMEM209, CRX, CXorf65, NCBP2, CHD5, MFN1, SEC14L5, MGAT5,
TMEM54, RAP1GAP2, LTB4R, STIP1, NFS1, MUTYH, ZNF485, SSB, GON4L, C21orf58, RAB18, ATP6V1G1, WDR35, CBLB, DHX32, CEP55, TRAV38-2DV8, KAT2A, AHNAK, SLC17A1, ANP32B, PDCL3, SENP7, IL7R, PARP14,
GSPT1, RBFOX3, MUC16, GLCE, GRIK5, CRBN, LRRC74A, SBF2, SLC4A9, ATP6V1E1, PGR, SLC22A6, USP32, FBXL15, ZBTB10, RBX1, ANKHD1, H2AC6, SPICE1, DPF1, ITGB3, ZMYND19, PDE11A, EP400, GAB1,
ENPP5, KCNIP1, CDON, SPEG, USF2, SUSD1, RAB31, POLR2B, RECQL4, ADGRD2, PISD, AFDN, RGS12, YARS2, INO80C, EEIG2, DNAJB6, GATA5, STC2, ZNF2, EXOSC10, VTCN1, MCMDC2, IL1R2, KRTAP17-1,
HNMT, COPS9, HDC, AFF4, UBAP1, HNF4G, ATXN7, XBP1, ZNF23, PEX5L, FIRRM, RNF13, RFK, FMO3, STK35, ATP2B4, TMEM9B, UPP1, NXT1, HOXA7, SLC6A2, CABP4, ADCY3, MED27, TGFBR2,
SNF8, AKT2, MTMR11, GLYATL1, RNF169, CHMP2A, SLC2A11, TNFAIP3, FNDC10, CYP2R1, DNAJC15, PRKD1, CANT1, LCT, SEC62, TMCC2, HMGB2, CDC42SE2, GARNL3, PTK2, DAAM1, GPAA1, POM121C, LHX3, ZFP62,
SH3PXD2B, GSDMC, GARIN1B, ZNF414, ARFGAP3, OSBPL11, PPP1R9B, TMPPE, TBC1D8B, CYP11B2, FAM120B, RAD21, FSIP1, ELAC2, SUSD5, CTBP1, NDUFB5, FIGN, TIPIN, MSH5, PRPF31, EPS8L2, SESTD1, RPL27A, SIAE,
UTRN, BRWD1, C11orf24, LRRFIP1, DNM2, TIMP2, CLRN1, CKAP2L, PIK3R3, FTCDNL1, STMND1, PRSS23, BCL6, PRR12, ANKAR, MLXIP, MKLN1, CHMP2B, PPM1D, NOVA1, TCHP, CSNK1A1L, PTPN12, TRAPPC12, CHRNA10,
PTPRC, SUDS3, TMPRSS2, OSER1, PGM3, NDUFB6, AHCY, CLEC2D, CDIP1, AFG3L2, AR, NUDT17, PPP4R2, FUNDC2, ZNF614, HOXC9, TMEM250, CLMN, CAPNS1, WDR89, GABRQ, TPM4, HIP1, C1orf216, GRAMD4,
IPO4, ZNF428, MBD1, BOD1L1, ERMN, ULK3, SEC22C, APH1B, TRDN, FGD4, LSM2, VPS54, KCNE2, THBS3, SPATA21, SRP54, YIF1B, ZNF648, EEF1E1, SOX14, NUP62, DXO, RPS27L, RSPRY1, MTERF2,
TBC1D19, TDG, RBM19, MAGI1, HERC4, SCNM1, CBX8, GSTZ1, SFXN5, AGFG2, SENP5, PI15, CSF1, CSDE1, STMP1, RBM25, ALDH1L1, ZNF675, KIF15, TBC1D4, ZDHHC24, MARK2, UBA2, PARP2, PLSCR2,
CCDC28A, ZMYM5, EIF3E, LY6K, FH, FADS2, ACSF3, MST1, CATSPERD, CNP, BMI1, RPL17, PSD3, CREBBP, FAM162A, NUDT15, PPP1R3C, MTRF1L, DKK1, FAM171A1, TRIM63, TRMT61B, U2AF2, DUSP29, RUNX2,
CAMK4, WDR3, SEZ6L, IDE, MTBP, RHOF, CIT, OR7A17, EMB, MYO6, SLC49A3, UTP4, JPT2, GRAMD2B, HDAC3, EYA2, BTLA, ARPC1B, TMEM129, HAP1, BTF3L4, SIGIRR, FCGRT, ETNPPL, TAF1,
TRIM8, TAS2R43, WNT8B, GABRA2, TSSK6, TMEM247, TRIP11, HIRA, GRPEL2, SEC22A, AP2A2, EVL, TINAGL1, ORMDL2, CIMAP2, C1QTNF1, CIAO3, MUC17, PPIAL4C, EHMT1, CCDC149, APLP2, SLC15A2, ZNF311, FAM120C,
POPDC2, GLT8D1, RHD, ADCK1, ODF2L, ZNF18, MCHR2, THAP8, PSMC6, ARFGEF1, NOL4L, ETF1, RBAK, RNF128, PTGS1, SLC25A12, NUMA1, ASH2L, CIAPIN1, PHOX2A, DLGAP4, LCAT, ATF4, NPTN, TYW5,
CTDSP2, UGP2, FOXJ3, DYNC2I1, NPAS3, THOC7, RINT1, DRC5, DISP3, VPS35, SCAMP3, CLDN11, SMC3, ALG1, TSGA10, FAHD2A, NUP42, ATE1, XPO1, EZH1, GDF11, PPP1R13B, USP31, CD22, ZNF329,
MSMP, PTGIS, RPAP1, ENOX2, ST6GAL2, LRRFIP2, SNX27, ADAMTS1, MSRA, SKOR2, COL3A1, TINAG, ZNF716, TRIR, SULF2, SGCG, PPP3R2, MKNK1, ERAP1, SLC12A5, SLC16A13, SANBR, GPR19, POMT1, HIRIP3,
TMPO, KCNK10, SERPINB5, TC2N, TACC2, CELSR3, TRPC4, CACNB4, GARRE1, SEC24B, TXNL4B, DENND4A, ZNF446, DCTN1, CACNA2D4, ATP2B1, NSFL1C, KMT2A, ARPP19, HCN4, ZNF697, SON, FA2H, MINDY1, PIGP,
MNT, TCAIM, EDC4, ST3GAL3, MED29, TAC1, PCK1, DRC11L, BANK1, NR1D2, ERCC4, SST, KLC1, GNG2, CC2D1B, NXPH1, RAF1, RPL6, P3H1, HIPK1, MSTO1, ACVR1B, MRPL48, GPI, HNRNPA1L2,
TRAPPC6B, HGH1, ANK3, ACE, CYP11B1, EMILIN3, IRF2BPL, KLRC1, ABI3BP, ELK4, MTUS2, SLC37A3, CPOX, VSIG1, XRRA1, NARS2, DUSP16, PRRG2, HEMK1, PRDX3, CLIP3, LRRC26, FAM53C, PPFIA3, KIF6,
IKBKG, EP300, MFAP1, SORD, CNTNAP3B, SPAG9, SDHD, MYOZ2, PIP4K2B, LAD1, CFLAR, CCT6B, TMED10, MYH15, RPL7, C5orf22, ACSM2B, ITGB4, DCHS2, SLBP, RIPPLY2, AGXT, RACK1, STIL, KDM4A,
YBX3, RRBP1, LEP, CYB561A3, SLC35B1, CLPSL1, SETD5, PAXBP1, SLX4IP, ZBED4, EIF3K, HOMER2, TTC1, SNRPB2, SCD, ICA1, CDC42BPA, ABCD4, NSMCE4A, GDAP1, SLC17A6, THNSL1, LMAN1L, C16orf46, BEGAIN,
RAB37, TRMO, DDX46, HDAC4, SRSF7, SDR39U1, PRKRIP1, RPS25, LTC4S, DNAJB11, LILRB1, MGLL, CLLU1, DMRTB1, RABGEF1, HHIPL2, KIN, HSPA1B, SERAC1, SMARCA4, TNFRSF10B, SLA, RAPGEF2, RBP1, KMT2E,
THRB, TRIM15, EYA4, ZMYND12, ABCA2, SHROOM1, ZFP82, CATSPERT, CYLC2, MED21, CHCT1, MRC2, IFT38, STK33, EFCAB10, ERCC1, TTR, RAD50, LACTB, EML6, THSD7B, MTO1, MEIOB, GYG2, TBC1D15,
ALDH16A1, BCL11B, PPWD1, ARHGAP21, MEIS2, CZIB, ELMO3, SURF1, ANKS3, SNX5, PKP4, ACP2, BBS9, NUDT16L1, HYDIN, CNTN2, C2orf15, ATM, ERG28, KCNK5, SACK1A, TANC2, YWHAE, CDK2, SAMD11,
EED, SH3PXD2A, DGKG, KCNH3, CCDC86, TNRC6B, FERMT3, CRKL, PIGC, DNAJC25-GNG10, GRB2, SLC26A11, DGCR2, MYEOV, ZNF300, KIF5B, SH3BGRL, NFIC, COQ8A, SRD5A3, SCN3A, SAPCD2, SKIDA1, SINHCAF, SPTLC2,
PCDHGA3, ALPL, TBC1D17, SLC24A1, HEATR5B, EXOSC9, TMEM255B, PTPN23, POLG, ARL15, MUC13, WDR5B, PDE12, UBXN1, SCG3, DGKH, DPYSL5, MAGEF1, SEC61G, GLI4, CUL1, SPART, LRRC59, EPRS1, ANTXRL,
CELA2A, HACD2, TBC1D31, ZFAND2A, NMRAL1, MTERF4, SCN4A, GTPBP1, C1orf185, GNAL, WDFY3, POTEJ, RFC1, MRPL39, TFAP2A, NTN4, ERLEC1, LRRC1, WASHC3, TOX2, AKR1C1, YY1, POU6F1, BEND6, NREP,
KAT7, FST, NPM2, ZBTB14, BCL2L14, PTPN18, RFTN1, SLC25A30, FSHB, PRM2, GEN1, FBXO46, GALK1, WDR76, FKBP6, ZNF761, MCM6, TSSK4, GGCX, PSEN1, PDRG1, RASSF5, FRMD3, TCF4, WIF1,
EVI5, TSTD2, DCAF15, CLEC17A, GRIN1, ENC1, LHFPL7, WDR13, FBXO4, TMEM232, ZNF580, GFAP, CREM, OPA1, APAF1, TUFT1, MX1, PRLR, C14orf119, KATNBL1, UGDH, ZC2HC1A, PMM1, ANKRD13D, TMEM248,
CAST, MCFD2, SAXO6, BNIP3L, PAX6, COX5A, WNT5A, ALMS1, FRMD5, STON2, ERCC6, CYTH1, PRKAG1, EZH2, GDF6, COMMD1, EIF4A2, HLF, BCLAF1, ZNF692, NFKB1, PCBP1, MACROH2A1, TDP1, ZFHX2,
CCZ1, USP51, CHD3, BMS1, CYB561, MAPDA, KRT18, SFT2D3, NPEPPS, COQ3, PROKR1, PDXDC1, ASB18, ENO1, HILPDA, RMDN1, LSM5, WDR81, CA5B, PAAF1, ETFA, CWC25, TSPYL5, TIMELESS, RBMX2,
PSRC1, USP27X, GPATCH2L, ERCC6L2, ARHGAP32, CPEB1, RPRD2, ZNF444, SLC27A1, NINL, MTHFD1L, RBBP8, CDH18, ATP6V0E2, CDH5, CPB1, NELFCD, TREML2, HPCAL1, TMOD2, RGS22, TMEM131, ARHGEF1, COG5, UPF1,
TKTL2, AHCYL1, DLG5, METTL2B, WSCD1, EPHA2, MAVS, ENTPD1, ZNF501, ZFP14, HOXD11, PANK4, PPP4R3A, SV2B, ALG8, ABCA5, SLC7A5, H2AC12, DZIP3, SCGB2A1, KCTD10, RER1, NLGN3, PFKL, PPM1N,
RSRC2, CLASRP, YEATS4, CEND1, CKS1B, RRAS, ATOX1, RAB5IF, TXNL1, KIF27, RBMS3, SIGMAR1, FMR1, TMX1, SLC35A1, BSG, DNAJA1, CALB2, PRPH, ZMYM1, ZNF449, MLH3, FANK1, HDAC1, CHRM3,
CHORDC1, CHCHD1, SOX2, WDTC1, CLDN16, FCAMR, GOLPH3, ERMARD, SLC25A26, TRAV16, FAM133B, RUNX1T1, SLC35H1, TLE3, HGFAC, LTBP4, NEDD8, SMIM19, PSD, NME5, EOGT, ZNF646, RBM4B, NBPF1, RHOJ,
SSUH2, SLC38A1, UBP1, SNAP47, POLE, ZNF318, PSMD6, RFC3, HSPB8, PTCD2, GPR143, IRF8, CPTP, ROBO2, METTL3, PTTG1, NAE1, SEMA6A, CHD6, KSR2, FERMT2, LIN54, ALB, KNTC1, ECD,
DIPK2A, DPY19L4, MARF1, GCLC, GFM1, PDCD11, ILKAP, SLC68A1, GSK3A, GRM7, PCBD2, LRBA, CD163L1, MSI1, SEMA4F, CCNB3, MOXD1, RTN3, FBXO15, ACP6, PSORS1C1, PCYOX1, COL1A2, VKORC1, LCE4A,
EFNB3, SPEN, PCDHB2, OR2F1, TAB1, CFAP20DC, IGLV1-44, ASPHD1, NT5C, CMTM6, USP17L23, ALCAM, CHL1, RB1CC1, ESF1, SYDE2, CNGA1, GALNTL6, C1orf159, BTD, SPAG6, CAMKMT, IGLJ7, RAD23A, SART1,
SFT2D2, TRPM4, SNRPA, CAMK1, EPB41L3, TSPAN17, BRD2, PAFAH1B1, DDX54, ZFP30, GLUL, SRSF9, FAR2, NMD3, C2orf81, RABGAP1, MAPK8IP3, GEMIN4, CALR3, AP4B1, SHC1, CLUH, TNNT2, TRAJ34, SEC16B,
RAB40B, ZNF747, SFI1, ANGEL1, CD8A, SHANK2, ZNF326, GMEB2, CEP131, DCDC2C, WDR6, MCUR1, SRPK2, CLINT1, RALBP1, CIAO2B, TRIM41, ANXA4, BAZ1A, TBP, UBAC1, KLHL14, RSPH14, PCCB, IP6K3,
RHBDF2, POLR3B, MTDH, ASPA, CEP350, SPAST, CEP170, C1orf74, MNX1, GTF3C1, FBXL2, SERPINB6, ANKRD46, VPS29, PES1, MRPS18B, GAPDH, IGFBP2, FNDC3A, KRTAP10-4, ZNF254, UCP2, MAP2K3, GOLGA6L9, MGST3,
SQOR, TSSC4, SH2D6, WDR74, TRNT1, DDX51, PRPF40B, TRMT11, CDC27, TAS2R50, SLC25A38, GMPPB, DLX1, HSPA1A, ZNF121, ANKRD36C, STK24, HSCB, CAPN3, SVIP, MPV17, NOS1AP, UNC93B1, ZHX1, SNRNP200,
TAF2, SLC34A3, GPRC5D, ARF3, VGLL2, FUT4, ARSF, RIF1, PHPT1, PCDHGB7, MMS22L, TSC22D1, RPLP2, RHEX, PRR13, FBRSL1, SULF1, EPB41, STARD3, MROH1, IVNS1ABP, MCL1, MOCS2, NR2F6, DLGAP5,
TAF15, H2BC5, UBR5, CACNA1F, MAU2, ILF2, TMSB4X, POU4F2, PCK2, TTC23L, KIR2DL3, GRHL2, PROZ, CRISPLD2, SELENOM, N4BP2L2, SPRING, IER5, DNM1, IGFBP7, RPN1, FBXW2, SNX19, AMDHD2, SZRD1,
KRT6A, NCAPG, RCC2, USP11, ZNF514, HECTD3, MYL11, MKKS, ZMIZ2, KCTD15, ATP5PB, HSPB6, TMEM11, IRX5, ERLIN1, RCVRN, JAM3, PTPN4, PPM1G, CACNA1H, H2BC4, TFRC, FLII, CDKN2A, TADA1,
CILP2, ARCN1, RAB23, DELEC1, APEH, FLNA, TIGIT, ZCCHC8, F12, LDHC, CERT1, YLPM1, RNASE4, DCP2, ITGA11, SLC38A12, NIPSNAP2, CCDC171, POMZP3, RXRA, ZFP90, TRAP1, SESN1, RGSL1, KHDC4,
PLAAT2, IFT172, FKBP4, KCNN3, PSMD12, KIF1B, RNF130, DIS3L2, SAP30BP, UTP15, PELP1, RMC1, PLEKHA1, ISG15, DHX40, GNG12, SNRPC, MAP4K1, MAP3K9, H1-4, KPNA5, THOC2, XYLB, CSGALNACT1, RAP1A,
ICE2, IGSF5, SMG9, SNX11, ADAR, NATD1, UVRAG, NYAP1, SRP19, RIOK2, MRM3, CHD1, BICDL1, ACTR3, ASCC1, NELFA, SLC35A5, COL14A1, CACHD1, MATCAP1, MYO9A, BTBD19, PHF21B, INPPL1, COL19A1,
CRLS1, LRRC8B, CBFB, CNNM1, BAIAP2, SAMD5, DLL1, POPDC1, SCAMP1, MTURN, GAS7, MESP1, ZNF567, ULK4, GRID2IP, SLC5A10, NOP2, ITGA3, SDHAF2, ESR1, KRABD3, CLPTM1, SLC34A2, NARS1, XRCC3,
ZFP36L1, SLC6A16, TTC34, RHCE, COCH, DERL2, MRLN, ARMCX5, CCDC88A, GALNT10, DNAH17, KPNA2, MYG1, P4HB, MFSD11, P2RX2, ZNF583, FTH1, DDX4, KDSR, CNOT6L, FOLH1, ABCB7, YAF2, RERE,
GPRIN2, FAM163A, PPP2R1A, MAP1LC3B, SLC45A3, BUB1, SUPT3H, PGBD4, RHPN2, SYF2, ADGRG6, GVQW3, ATF7, GALNT3, ADCK2, VSIG4, COL17A1, TENT4B, NOL10, BDP1, JAK2, TMEM150A, ABCF1, BCL7A, MAP3K8,
FDPS, MYRF, SHARPIN, HERC2, SPATA31J1, MEST, USP50, SLC28A2, FMO4, NTS, CHRNA2, FASTKD4, DPF2, TLE2, PREPL, CCDC125, RNF113A, ITGA1, PSTPIP1, EPHB2, CHD2, OR1L3, NBPF9, SLC8A3, SLC4A8,
OAZ1, PPIL2, PYGM, VARS1, PDLIM1, NOP56, PDE10A, MLF2, SEPTIN4, PLEKHJ1, CDC25B, SNRK, MYLK, FBXW10B, ARSD, TBX3, MDFI, RADX, MPC2, ARNT2, CLEC19A, PIGQ, DSE, TPST1, ZBTB43,
MROH7, HRH2, IGHD5-12, BLOC1S3, FAM209B, RABGGTA, CDPF1, UBE2U, ARHGAP22, SCCPDH, COX14, CRYBG2, GRID2, TRBJ1-6, H2AC21, LRRC3B, ALDH9A1, DBN1, MASP2, SF3B1, ARHGAP15, SNX8, NEU4, NANS, BBS4,
COX19, WNT10A, C15orf40, CDC37, TNIP1, GORASP2, CFAP206, XIAP, LRRC40, ATG4A, RPL17-C18orf32, TRABD2A, FAM167A, ALAD, KHDC3L, ACTN1, NR2E3, DHRSX, BCKDHB, USP40, PRUNE2, NDUFV1, DEPDC7, CERKL, ZBP1,
SULT4A1, TTYH3, TRAPPC2B, PGAP2, IGFLR1, OPTN, CEP44, FBXO11, RBM45, NRP1, RASSF4, FHL2, ELMO1, SYCE1L, ATP6V0A2, BNIPL, KLHDC9, PCCA, GOLGA7B, TMPRSS13, CRNN, IL12RB1, STARD4, DERA, SH3BP4,
PALD1, ZFP3, CHFR, ATG16L2, NOLC1, ADAMTSL2, VMA22, BMP10, ZBTB26, AMN, PUM2, PADI4, TNFAIP2, MRPS30, COX18, PFN2, DNAH9, ALS2, SLC12A7, CPSF7, PTPRG, MAP2, ANP32A, TDRD10, IREB2,
TRIM50, ACYP1, SMARCA5, KLC2, COQ9, PPP1CA, TBC1D24, BECN1, MBD5, TBXA2R, RAPGEF5, C15orf61, MAN2A2, SLC2A5, ICAM4, POFUT3, SLC52A2, GTF3C6, PAN2, LIMD2, LRR1, RBM6, ZNF174, DMTF1, BUD31,
TRIM67, TRAV27, NLRP11, CNBP, GPKOW, ACSL3, ITGB1, CYFIP1, GGT6, LZTR1, ALAS2, TMEM33, USPL1, NOL8, FNTB, NAV3, OVOL1, LRPPRC, PDCL, NEMP1, ZNF665, USF3, KARS1, ATP1A3, SYT16,
PLSCR1, MTHFSD, TPBG, SLC16A1, MOK, MCM4, TMEM158, ATP6V0D2, MGAT4C, GALNS, DHPS, DIO1, TTC3, MICOS10-NBL1, CCL27, SPAG17, MALSU1, ZNF346, RBM27, MAN1B1, FLOT2, NR1I3, RAB6C, CSNK2B, SPATA22,
PPM1A, LSM6, GLB1, CCER2, RNF31, NUB1, GPT, CNTN4, CLDN7, TTI2, NDUFB9, PRPF39, MMP19, STX3, CD63, GABARAP, EFR3A, SLC4A3, AMPD2, MYO1C, SDF4, ARFGAP2, SCOC, TSPYL4, ZBTB7B,
SMYD3, EEF1B2, TRIM64C, UMPS, TPK1, MEF2D, HARS1, SYBU, CHST11, LIFR, IKZF1, CCDC59, IMPACT, WDR4, EFCAB6, TBK1, KLC4, AGR3, TULP1, USP19, GTPBP6, DNAI4, EEF1AKMT1, TMEM237, SF3A1,
NT5C3A, MAD2L1, IFNK, C6orf141, EDRF1, KRTDAP, NHLRC3, PRC1, SSR2, ITM2B, GFPT1, ARMC3, JADE1, SUOX, MED28, PXYLP1, ACSL1, TMEM14A, ANKRD17, CAP2, FAXDC2, PFAS, NPLOC4, KLK6, SCAPER,
CFAP45, NPR3, BCL11A, SET, RNF38, RAMAC, FANCD2OS, WBP2, CDKN1C, FKBP1C, SMARCE1, APOBEC3G, GIMAP7, PTPRF, EEF1E1-BLOC1S5, NR4A2, CDS1, TAFA1, GNGT2, GPD2, TAF7, DYRK4, SUPT20H, ETV3, TRIM40,
CYB5R1, UNC119, PAQR5, THAP9, MAP3K7CL, HASPIN, MICAL2, DNAJB1, PTK7, BORCS7, RPL10, SYCP1, ACADM, GABRG3, PTMA, SLC26A4, NABP2, TAF1D, PRPF6, HNRNPC, TECPR1, CEACAM1, KRTAP16-1, NDE1, RLIG1,
KLHL23, DDX19B, ZNF676, FBXO48, THAP12, LEMD3, BDH1, PDPR, CCND3, CTR9, NKX3-1, ZNF781, PTDSS1, MIA3, MAP3K21, ZACN, GCNT3, AQP9, RXFP1, SUCLG2, RNF217, NADK2, TYRP1, FANCA, ORMDL1,
NMRK1, DNLZ, EXOC7, HECTD4, NCOA2, CFAP65, NPHP3, FEZ2, ASL, GNB1, GNG11, STAT1, PRPF38B, SLX4, GAR1, OR4X2, PDCD6, DET1, WTAP, MEX3C, SLC17A3, TEX2, ARMC7, ZNF385D, GK2,
SPRYD4, DRC1, SLC66A1LP, PLPP5, MTMR2, BDNF, CCNG2, LRRK1, DNAJA3, VIT, SLC25A36, OLIG2, SCAF4, TOP1MT, KCNAB2, TATDN1, ERGIC1, OSBPL10, ZNF510, DCST2, MKRN2, RFX3, CDK13, RAD18, TERF1,
NAPRT, MAPK12, CREB1, DYNLT1, S1PR3, ARL13B, FBXL19, KDM4C, NXPE3, MGAM2, FBXL13, PWWP3A, PSTK, APEX2, SNAP25, CD86, ATP6V1H, AHSA1, VANGL2, CCNE2, EIF3H, UBA1, ZC3H4, LRATD1, LINC02881,
ALDOA, SH3YL1, NFAT5, ZFHX4, C5orf46, ELOB, FAM216A, TRAPPC3, BBS10, SAP30, RAD51, GOLGA2, SLC4A5, PYROXD1, DLX3, ANKRD52, CAPN11, LPP, FBF1, PPIE, ZNF273, TRBV7-1, B2M, KNG1, SNW1,
KRT19, FAM135A, FAM114A2, COL12A1, SLC35E3, SAT1, CCDC106, SMG6, CD164L2, PFKFB3, ZFP69B, SDS, ZBTB6, PDHA1, RBM23, SRRM2, COL18A1, ATP2C2, PHKG2, GLI3, GATB, PTPRU, PKN1, MTCL1, EDF1,
APOLD1, ZNF627, PDE2A, ZMAT1, BGN, SRBD1, SMAD5, DCLRE1C, ZNF667, SF3B3, DNAJC2, CA11, SLC25A35, WRAP73, STK40, PEF1, BAMBI, TSACC, NT5C1B, ZNF81, XYLT2, ANG, HOMER1, RANBP17, BAG1,
LARP7, TOR1AIP1, RAI2, RAB28, IFI27L1, PLOD2, KDM2B, ARHGAP17, KIF16B, MCM3AP, GNL1, RNF4, MAPKBP1, KNL1, TMEM59, SGO2, SEMA3B, SENP3, LCP1, NAA50, RPL9, GPS1, QARS1, IQSEC3, ZNF574,
ARHGEF11, GLS, SIDT1, ZNF672, KAT2B, SLC25A21, DNAJC21, GIMAP6, PACC1, INF2, SLC23A1, EIF2B4, PTER, RHBDD1, DDX1, EMC10, KRT79, ZFP91, LDLRAD2, SLC29A1, NFE2L2, HIF3A, PLAGL1, AKR1C3, BCL9,
ZSWIM2, FCHSD1, TRAPPC8, ATP5F1B, RPS13, OGG1, ZNF8, TCERG1L, BRCA2, HERPUD1, B9D1, MSL1, ZNF821, FBXL5, DCP1B, MEIG1, C17orf58, LAT2, FAM222A, PTPRR, C19orf12, MAN1C1, ZNF707, ELOVL6, LAMB4,
DHX38, REXO2, NOX5, ZNF528, NPHS1, ZNF525, EFNA3, C6, ZNF384, MRPS25, AURKC, ZNF839, EIF4E3, LRRC41, ACTC1, PPP2R5C, FN1, CLTC, TMEM79, TOP3A, FBXW11, PDE4B, KLHL6, HSF4, COA1,
DCP1A, VNN2, ZNF517, TARBP1, MYO10, ABITRAM, SEC24C, SULT1B1, PITHD1, KANK2, CDKN2AIP, KIFC2, NEDD4L, TRBV30, SRRM3, SEC22B, ASIC3, PAX5, FBXL16, MBTD1, PPP1R16A, ODAD3, ZNF74, ADRA1A, ANK2,
SLC38A5, LRIG2, DLD, SERPINA11, RPH3A, HMGB3, SMIM36, MT1H, IRF2, ZNF714, TRAJ25, C19orf67, CNBD1, PNPO, VCL, VPS36, ATP5MG, BMP7, EDIL3, TUBA3E, OR6C74, PKD1L2, SPTBN2, ATG4B, ZNF281,
ARHGAP25, JMJD8, TEKT1, RERG, RRP36, PRKD3, UBE2M, SLC7A8, CCDC107, TRAPPC13, ZDHHC11, ATOSB, GREB1, GASK1B, PSMA8, NPY1R, DCAF6, SLC4A4, TSPAN32, PIPOX, EFHC1, OLAH, DPY30, TNNC2, CARD8,
NUCKS1, ITGA10, MTRFR, ACER2, TIPARP, RNF44, RDH11, SGF29, WDR82, SH3BGRL3, TMEM86B, HNRNPH1, TMEM245, MESP2, FSIP2, RPL31, YKT6, NONO, PPM1E, PUS10, PLCG1, PUDP, GABRB2, ANKRD44, SIRT4,
AK6, CADM1, DNAJC12, TSPAN31, MAML3, AURKAIP1, PRMT1, SPATA6L, CATIP, SRM, ACE2, CLCN3, NME2, GPA33, SPIRE2, ZMIZ1, GDF15, PRKAR2A, SLC35E2A, HEXD, MTHFS, STK38L, TUBGCP6, RUFY3, ZKSCAN8,
CAPN7, PCDHB16, EPOR, ARHGEF4, TSTD3P, CTSB, SLC25A52, BMAL1, CENPP, MRPL22, ZDHHC6, DRC4, RPA1, RUSF1, TDP2, FMOD, CHRNA7, IKZF2, MGAT5B, TNFSF10, GPATCH8, LAMA5, AIMP1, TIMM44, CA13,
LGALS7, BTN1A1, CCSER2, KIAA0513, FUBP3, CACNA1E, KRABD2, CENPL, PLXND1, RIOX2, PGD, PALM2AKAP2, TMEM39A, GABBR2, EREG, POLR2L, LRCOL1, SLC29A4, TMEM106B, PLXNC1, ZNF19, SLC3A2, ALDH3B1, SPATA4, TUBB,
TRIM31, GRK5, PRAMEF20, TSPAN9, BMPR2, ISY1, ADAMTS17, AREL1, TTC28, ZNF573, LPIN1, FASN, HK1, TYMP, KIR3DL2, RRP1, ANKRD11, PPP1CC, BTAF1, PHTF1, APLF, ZNF490, SUCLG1, DNAH12, RASGRP3,
NBPF14, PRMT7, MAPK13, COL6A1, SERPINC1, CETN2, POLR3C, EIF4H, KRT72, PTGDR2, WDR55, CLK3, CAMK2D, ATG10, ZC3H15, PLXNA4, USP15, TIGD7, UBAP2L, VPS11, HSD17B4, VAV2, MGST1, SAG, SLC25A6,
SYT11, KCND3, ATP7B, SARS2, TUBG2, ASNSD1, SLC15A4, MAP4K4, PECR, INO80E, RUFY4, HPS3, AP1S3, ADISSP, ZNF891, LCE3D, DMKN, MIGA2, TMEM94, EXOC8, RBM39, AGO3, RABL3, THEM6, MRPL20,
RNF157, RMI2, CNOT6, STK25, SIMC1, IPPK, SLC35F5, CHMP3, TM4SF18, SLC49A4, GNGT1, CD276, STPG4, RYK, URM1, ISG20, RHBDL2, PIK3R1, LRRC37A3, GBA1, HNRNPA3, VPS33A, ZNF367, ZNF584, PLA2G4F,
ACER3, QRICH2, MDGA2, NOP53, ANKRD31, VPS51, MACIR, RABGGTB, NPPA, RFPL2, GSN, SAFB, PCNX3, GCAT, NSA2, ARHGAP24, DHRS1, SOFU1, NACA2, RPL7L1, ENO3, JUNB, STARD7, ZDHHC14, TRAF3IP3,
PHGR1, PLEK2, SCAF11, RPL29, TRAJ6, F13A1, ZIC1, IL7, KCTD7, CDRT4, RNF10, GDI1, GPR171, TXNRD2, SMG5, STK10, MRPL10, MRTFB, DGKI, OR1L6, ANO7, ITPK1, MIER2, MLX, PXDN,
HSPA4, CELSR1, ACSM1, ZNF706, LRRC57, SCN11A, SIKE1, AKNA, DVL3, ZNF483, EOLA1, NRL, MYO1E, SIRAL1, TNIP2, TCERG1, CCDC191, POLA2, DVL1, ZNF410, FCHO1, TRIM65, FAM20A, SMIM8, LRP6,
ACOT7, UBAC2, NEK7, SUPT5H, CTTNBP2, NFKB2, ATF1, MED12, FOXD4L1, MUC19, SLC35B3, SPOCK3, SLC5A11, NKIRAS1, CADM4, ABI1, POP7, SS18, PLEKHH3, PHACTR3, MMP11, SNRPN, CHST10, SIGLECL1, SLC35D2,
CCT6A, CLEC16A, TRAJ45, C10orf105, REPS1, KDM1A, WBP1L, AGAP1, NFE2L1, DOCK10, ZCWPW1, MAN2C1, LRRC75A, C1orf122, UGT3A2, LGALS8, PRRC2C, MRGBP, FLT1, CLEC12B, FLRT2, IFNA1, PTRH1, FBXO38, CPLANE1,
STRBP, MRPS2, UBE2A, LYNX1, SMG7, CEP57L1, GALNT12, IL10RB, LNPEP, ATF7-NPFF, EPAS1, THBS4, SGSM2, EID2, ITGBL1, ARMH4, CREB3L4, DACT1, LDHAL6B, MAP9, CACYBP, PTGES3, C5orf67, BNC1, COG2,
ATP8B4, RHOT2, CSTPP1, MYCBP2, GPX4, RANBP9, KDM8, LIAS, MLNR, IL18R1, TLE4, CDCA7L, NUDCD1, SLC75A1, NRBP1, UBE2E3, USF1, ARF1, CALR, USP28, PPP1R11, G6PC3, DDC, ARL6IP4, MARVELD1,
ADAD2, MATK, INO80D, LRCH1, MED18, TP53RK, B4GALT3, ZNF544, ELAVL4, SLC9B1, HDAC11, RAB21, MIB2, PARP15, CHI3L2, GSTK1, SPTLC1, CORO1A, MPPE1, UTP20, CHRNB4, PPT2, LAPTM4A, CA1, PRIM2,
TRAPPC3L, RRP15, BIN2, TBC1D9B, TTLL10, STYK1, DSTYK, VPS13D, RBM15B, SMIM3, AMBRA1, ZNF26, SMC4, PIH1D2, NPAS4, NTNG2, TCEANC2, DIS3L, AQP5, ANKS1B, TOPBP1, TIAM2, RPS6KA5, DNAJC25, SUGP1,
PHF14, ELP3, SCPEP1, PCBP3, MANF, ATP6AP1L, SPO11, CYSLTR1, SFRP5, GMIP, MICAL3, COMMD5, SLIT3, C12orf42, STX16, GPR107, TMEM123, KRT10, RNF183, CCDC142, NCOA4, CHIC1, ROS1, EXOC6B, MAP2K1,
RACGAP1, NIN, WIPI1, CSPP1, HSD17B3, MAN2B1, DPH7, KLF7, ACSF2, DENND1B, MAGI2, CASP7, TPM3, DNAJC10, PPIL4, HNRNPLL, FAM13A, SMNDC1, TNN, SLC27A6, PDE3A, SMC5, KIAA0586, PSMG2, ITGB5,
LONP1, RNF11, TRIM27, UBE2V1, MAST2, MPST, ECPAS, CALD1, ATRX, ATP6V1B2, AASDHPPT, WDR37, TRIM11, ATXN2, HERC1, RMI1, KRT80, PIGW, TFG, ZSCAN32, PLAAT3, DOP1B, GOLGA1, DCAKD, ZNF415,
NAGK, LRIG3, DNAJB14, POR, ESR2, VSIG10, ARHGDIA, LRRC27, SKIC3, NCBP2AS2, TMEM14B, COPS6, RCCD1, KIAA1143, NEK9, MKS1, REEP2, TUT1, PRDX4, ASB3, POFUT2, TMEM91, MSANTD4, CLOCK, SYCE2,
ANKFN1, KLHL21, KBTBD3, FTSJ1, ROR1, CCNDBP1, HIBADH, ALG2, CA4, TMEM184C, TARS1, NCAPD3
